# Zfp61 (zinc finger protein 61)

Organism: Mus musculus
Source: DoRothEA, low-confidence levels D and E
Confidence scale: A (highest, curated) to E (lowest, predicted from motifs or co-expression)

Confidence E, positive mode of regulation (253):
Gtf2ird2, Parp6, Luc7l2, Prpf3, Ppox, Fam76b, Mthfsd, Tbrg1, Rnf170, Cryzl1, Wbp2nl, Vmn1r79, Clk4, Ermardl2, Exoc1, Cdc16, Mbtd1, Klhdc1, Rfxap, Ppp1r3e, Endov, Efhc1, Slc25a27, Nsmce4a, Armcx5,
Zc3h6, Slc25a14, Zfp397, Zfp160, Anapc4, Tmem128, Rpain, Ift20, Vmn1r83, Vmn1r82, Poll, Dmap1, Nicn1, Mettl22, Tmem80, Abhd18, Bbs4, Parp2, Letmd1, Nrde2, Rbis, Lpxn, Zfp512, Plag1, Thoc1,
Rwdd3, Dus4l, Cep44, Zmym6, Taf11, Angel2, Pan3, Trmt10b, Upf3a, Fra10ac1, Khdc4, Zfp78, Gatad1, Zkscan6, 0610030E20Rik, Ermard, Fam185a, Nup43, Setdb1, Vmn1r80, Vmn1r238, Osgep, Nphp3, Elac1, Mterf4,
Ppwd1, Ift25, Zfp518a, Cops7b, Ankra2, Dcaf8, Glmn, Akap8l, Ttc12, Accs, Coq6, Senp6, Golga1, Fahd2a, 4933424G06Rik, Vmn1r78, Intu, Ttc17, Zscan18, Cenpc1, Cfap43, Vmn1r3, Lrrc27, Ing4, 3110040N11Rik,
Rcor3, Vmn1r84, Uba7, Zfp449, Ercc3, Arglu1, Klhdc9, Cdnf, Hps4, Gsap, Bag3, Fktn, Xpa, Cirbp, Hemk2, Dop1a, Rbm39, Zranb2, Tdrd3, Nek3, Ss18, Man1b1, Pjvk, Tctn1, Gemin8,
Vmn1r72, Pigg, Fam47e, Coa5, Zfp110, Vmn1r74, Fbxl9, Trmt11, Mks1, Ttc34, Dnah1, Ift27, Spata7, Fancl, Kansl3, Bbs2, Zfp523, Ndufaf6, Commd3, Zfp334, Zfp169, Zfy1, Psme3ip1, Idnk, Ppie,
Zmat1, Ccdc122, Fam111a, Dhx58, Carf, Gon4l, Sepsecs, Eef1akmt2, Rbm45, Zfp248, Luc7l3, Kcnh8, LTO1, Mettl17, Rabl2, Usp40, Pmf1, Tarbp1, Zfp266, Fam227b, Nhlrc3, Cmtr1, Zfy2, N4bp2l2, Tnni3k,
Amt, Epm2aip1, Setd4, Ing5, Armcx4, Ankzf1, Zfp182, Mon2, Trim52, Zfp251, Pigl, Wbp1, Morn1, Atg14, Lekr1, Hexa, Vmn1r76, Ndufa10, Zdhhc6, Mtr, Las1l, Zfp7, Acp6, Dync2li1, Vmn1r75,
Ercc5, Lrig2, Lmf1, Cep57, Cep95, Mfsd8, Mettl3, Vmn1r81, Anapc2, Reps1, Zfp606, Icmt, Scrn2, Vmn1r73, Ankmy1, Vezt, Gpatch1, Agbl2, Polm, Bivm, Ccdc191, Srsf5, Bdh2, Zfp369, Pi4kb,
Zfp961, Neil1, Chic1, Tmem42, Spg7, Ddx17, Exosc8, Zfp11, Vmn1r77, Luc7l, Rbm25, Agk, Tia1, Vmn1r2, Slc35h1, Vps39, Ttc14, Zfp839, Ankar, Stx18, Rbm5, Tubgcp2, Zfp383, Mtf2, Iqcc,
Eif2d, Vmn1r261, Spag8
